# ABplaappa

Organism: Caenorhabditis elegans
Source: Alliance of Genome Resources curated wild-type expression

embryonic cell

Genes expressed here (5):
- egl-18 (Putative transcription factor egl-18): (Nematoda Life Stage, in situ reporter) PMID:11532911
- elt-6 (Transcription factor elt-6): (Nematoda Life Stage, in situ reporter) PMID:11532911
- hlh-2 (Helix-loop-helix protein hlh-2): (Nematoda Life Stage, immunohistochemistry) PMID:9187144
- pes-1 (Forkhead box protein pes-1): (Nematoda Life Stage, in situ reporter) PMID:8162851
- ten-1 (EGF-like domain-containing protein;Teneurin-1;Tox-GHH domain-containing protein): (Nematoda Life Stage, in situ reporter) PMID:15936327

Identifier: WBbt:0006519
Parent terms: is a embryonic cell
